Curated Gene Ontology annotations of one organism
Evidence codes: IPI physical interaction; ISS sequence or structural similarity

host cell cytoplasm (cellular component, GO:0030430)
- VP35 (Polymerase cofactor VP35): located in, ISS

host cell endomembrane system (cellular component, GO:0033645)
- VP40 (Matrix protein VP40): located in, ISS

host cell late endosome membrane (cellular component, GO:0044185)
- VP40: located in, ISS

host cell plasma membrane (cellular component, GO:0020002)
- VP40: located in, ISS
- GP (Envelope glycoprotein): located in, ISS

virion membrane (cellular component, GO:0055036)
- VP40: located in, ISS
- GP: located in, ISS

negative stranded viral RNA replication (biological process, GO:0039689)
- L (RNA-directed RNA polymerase L): involved in, ISS

negative stranded viral RNA transcription (biological process, GO:0039697)
- L: involved in, ISS

GTPase activity (molecular function, GO:0003924)
- L: enables, ISS

protein binding (molecular function, GO:0005515)
- VP40: enables, IPI with UniProtKB:Q96J02 PMID:37100772

Organism: Ravn virus - Ravn, Kenya, 1987
